# exoribonuclease II activity

Organism: Pseudomonas aeruginosa PAO1
Source: Gene Ontology annotations
Aspect: molecular function
Evidence codes: IEA electronic annotation

Catalysis of the reaction: RNA + H2O = 5'-phosphomononucleotides. Cleaves RNA in the 3' to 5' direction.

Genes annotated directly (1):
- rnr (exoribonuclease R): enables, IEA

Identifier: GO:0008859
Synonyms: RNase II activity
Parent terms: is a 3'-5'-RNA exonuclease activity
